Organism: Homo sapiens
Source: miEAA, miRPathDB GO Biological process mature

microRNAs (2):
- hsa-miR-31-5p
- hsa-miR-138-5p

microRNA set: innate immune response in mucosa
